dendrite development variant WBPhenotype:0000882
Caenorhabditis elegans, WormEnrichr library RNAi Phenotypes WormBase 2018

Set type: genes associated with a phenotype

Genes (40):
bicd-1 C09D4.1 ceh-13 chtb-1 dli-1 dma-1 dnc-1 dpy-27 epg-8 F47B3.1 F47B3.6 F47G4.14 F54D8.6 gex-2 hst-2 kpc-1 lem-3 lin-59 lon-2 lpd-3 mec-3 mec-6 sftb-2 smd-1 sur-2
T24D1.3 trpp-8 unc-115 unc-116 unc-32 unc-44 unc-5 unc-52 unc-70 unc-73 unc-86 W03D8.8 wwp-1 ZC262.7 ZK973.8
